# Mild Canavan disease ORPHA:314918

Organism: Homo sapiens
Source: Enrichr library Orphanet Augmented 2021
Set type: genes associated with a disease
Resource: http://www.orphadata.org/

Genes (101):
CCDC144BP, AC008072, UNC80, FBXO15, ACSM2A, CCDC144A, CLN5, FAM241A, NPAP1, FAM228B, AKR1B15, B4GALNT2, ADAM32, DELEC1, ZSCAN30, MCF2L2, NXNL2, GADL1, WHAMMP3, NOS1, ZNF280D, HTN1, CAPS2, UNC13C, IGFL4,
ZNF493, MIPOL1, KPNA5, ADAMTSL3, RPAP2, DIPK2B, ZNF37BP, AC000367, DMAC2L, SCRG1, WFDC1, TIGD1, AC002429, FAM47E, FGF13, ZNF471, LHFPL5, CCDC30, CFAP69, POU5F2, ASPA, ZBTB20, LINC02898, ASB3, HNRNPA1P54,
IQCF3, ZC3H11D, ZNF26, ASB4, OPRM1, TRAPPC3L, RPS4XP5, INTU, GALR1, CCDC122, NOPCHAP1, AP002962, MPV17L, ACOT11, APOL4, KCNJ6, ABCC9, MROH7, SLC22A25, PATE4, AP000769, FRK, KCNV1, NPFFR1, TOGARAM2,
WDPCP, KCNB1, ABCA9, ZDHHC15, MYLK3, PPP5D1P, N4BP2L2, SLC14A2, TMEM212, RGR, ENPP6, DYNAP, OLA1P3, KIAA1328, SPATA6L, NEGR1, TMC2, CNDP1, EPPIN, ABCA6, AGO3, CYP46A1, ASTN2, AL023806, TEX35,
SULT1C5P
